nucleoside:sodium symporter activity
Rattus norvegicus, Gene Ontology annotations

Enables the transfer of a solute or solutes from one side of a membrane to the other according to the reaction: nucleoside(out) + Na+(out) = nucleoside(in) + Na+(in).

Identifier: GO:0005415
Parent terms: is a nucleoside transmembrane transporter activity; is a solute:sodium symporter activity
Child terms with annotated genes: pyrimidine- and adenosine-specific:sodium symporter activity (4)
Aspect: molecular function
Evidence codes: IBA biological aspect of ancestor; IDA direct assay; ISO sequence orthology

Genes annotated directly (3):
- LOC120101643 (sodium/nucleoside cotransporter 2-like): enables, IBA
- LOC120101644 (sodium/nucleoside cotransporter 2-like): enables, IBA
- Slc28a2 (solute carrier family 28 member 2): enables, IDA PMID:16837649; IBA; ISO

Further genes annotated to more specific terms (3):
- Slc28a3 (solute carrier family 28 member 3)
- Slc28a1 (solute carrier family 28 member 1)
- Slc29a1 (solute carrier family 29 member 1)
